maturation of 5.8S rRNA from tricistronic rRNA transcript (SSU-rRNA, 5.8S rRNA, LSU-rRNA)
Macaca mulatta, Gene Ontology annotations

Any process involved in the maturation of an rRNA molecule originally produced as part of a tricistronic rRNA transcript that contained the Small SubUnit (SSU) rRNA, the 5.8S rRNA, and the Large SubUnit (LSU) rRNA, in that order, from 5' to 3' along the primary transcript.

Identifier: GO:0000466
Parent terms: is a maturation of 5.8S rRNA
Child terms with annotated genes: endonucleolytic cleavage in ITS1 to separate SSU-rRNA from 5.8S rRNA and LSU-rRNA from tricistronic rRNA transcript (SSU-rRNA, 5.8S rRNA, LSU-rRNA) (10); cleavage in ITS2 between 5.8S rRNA and LSU-rRNA of tricistronic rRNA transcript (SSU-rRNA, 5.8S rRNA, LSU-rRNA) (3); exonucleolytic trimming to generate mature 3'-end of 5.8S rRNA from tricistronic rRNA transcript (SSU-rRNA, 5.8S rRNA, LSU-rRNA) (11)
Aspect: biological process
Evidence codes: IBA biological aspect of ancestor; IEA electronic annotation

Genes annotated directly (3):
- WDR12 (WD repeat domain 12): involved in, IEA; IBA
- PES1 (pescadillo ribosomal biogenesis factor 1): involved in, IEA
- BOP1 (BOP1 ribosomal biogenesis factor): involved in, IEA

Genes annotated directly: involved in, IBA (4):
RRP15, NSA2, URB1, FTSJ3

Further genes annotated to more specific terms (23):
RPS21 EXOSC8 ABT1 A0A5F8ACZ9 A0A5F7ZBM1 EXOSC10 RRS1 EXOSC9 RCL1 ERI2 EXOSC1 NOP9 RRP9 RPP40 ERI3 EXOSC7 FCF1 KRI1 NOL9 EXOSC3 EXOSC2 POP1 ERI1
